Organism: Rattus norvegicus
Source: Rat Genome Database disease ontology annotations
Evidence codes: ISO sequence orthology

Genes annotated directly (1):
- Tars1 (threonyl-tRNA synthetase 1): ISO from OMIM; ISO from ClinVar PMID:25741868

Disease: nonphotosensitive trichothiodystrophy 7
A nonphotosensitive trichothiodystrophy characterized by cysteine- and threonine-deficient hair that displays a diagnostic alternating light and dark 'tiger-tail' banding pattern under polarization microscopy, as well as ichthyosis that has material basis in homozygous or compound heterozygous mutation in the TARS1 gene on chromosome 5p13.3.
Identifier: DOID:0111870
Synonyms: TARS1-RELATED CONDITION; TTD7
Parent terms: is a autosomal recessive disease; is a nonphotosensitive trichothiodystrophy
